Transcription factor: ZNF561 (zinc finger protein 561)
Species: Homo sapiens
Database: ChEA3 tissue library, breast
Content: genes co-expressed with the factor in samples of this tissue

Co-expressed genes (300):
NEUROD6, TRBV2, PCDHB19P, SEC14L2, ZNF749, TAAR4P, HTR3D, IL6RP1, PRAMEF29P, LELP1, XXYAC-YR12DB5.1, BX682235.1, RP11-46I8.1, COL11A2P1, AC005008.3, MUPP, CTC-412M14.6, CTD-2017D15.1, HMGN2P19, RP11-451O18.1, RP11-8L8.1, OR5G1P, RP13-228J13.10, RP11-671E7.1, SERPINA7P1,
OR9G3P, OSTCP2, FAM186A, ALOX12P1, MED15P3, PAXBP1P1, RP11-406A20.5, PRPF19P1, RP11-972P1.8, RP11-379P1.4, BCRP9, RNPS1P1, MUCL3, PRADC1P1, IGLC4, MTCO3P46, TREML5P, FRMD8P1, NDUFB4P4, ADGRF5P2, NXF5, IFNA13, IGHV1OR21-1, TULP3P1, OR5M1,
RP11-555H23.1, RP11-641A6.5, WHRN, POLR2KP2, RP11-101B14.1, MTND4LP21, KB-288A10.19, FNBP1P1, RP11-221H10.2, IGLV3-31, MTAPP1, RP1-229K20.8, CXCR3, ASZ1, WNT10A, RP11-330M2.3, ATP5PDP4, DUTP4, ZNF335, BFSP2, RP11-109E12.4, ABRA, RP11-561B11.1, RP1-229K20.9, CTD-2564P9.3,
CLDN18, CIAO2AP1, KRTAP4-7, IQCF6, SCHIP1, RPS26P21, MTND5P41, GPR33, RP11-232L2.1, BPY2, BPY2B, BPY2C, RBBP6, RPL3L, BACH2, GPR155, ZNF736P1Y, RP13-685P2.8, OR4S1, CCDC141, METTL17, AC244489.1, GRM7, CYCSP32, ACTG1P17,
RP11-727F15.14, ZNF224, OR5D2P, TAS2R40, NDUFA5P7, AC073464.6, RP11-484D4.3, RPS20P22, IGLVV-58, PLPP6, RP11-748H22.2, AC020550.7, XXBAC-BPG181M17.5, MTCO1P30, RPS12P28, PRDX2P4, NIFKP6, DDTP1, NPM1P33, RP11-157K17.5, CEP57L1P1, OR5BN2P, AC141586.5, SEMG2, RPS15AP18,
LYPLA1P3, AC002486.2, PDILT, RP11-325E14.2, OR10Z1, RP11-326C3.4, RPS16P8, GRXCR1, AC000077.2, GZMOP, NPIPA8, BIRC8, OR10V3P, GPR150, NSFL1C, RPL21P123, RP11-382N13.6, RPL12P44, RP11-259F16.3, TXK, VPS54, AC068522.4, RPL23AP15, RPS26P13, PIGUP1,
IRF4, MTCO3P1, RP11-393N4.2, RP11-778D9.4, HSPA13, RPL5P22, TRAV8-6, FCRL6, USP17L1, AC002543.2, TNPO1P1, GUSBP2, WI2-89927D4.1, ENTPD1, SEPTIN12, TRAV36DV7, GRIK5, CFL1P6, TAPBPL, LDHAL6A, ARB2BP, NPM1P45, ASB4, RP11-456A14.1, RP11-405A12.1,
SERF1A, GHRL, HNRNPA1P3, HSFY2, RP11-696N14.3, RP11-462D18.2, NOX3, STXBP2, FBXO25, SPRYD7, RP11-779O18.2, RP11-134K13.2, OR7E149P, RP11-358L22.2, CAPN7, RPL23AP61, SUCLG2P4, RP11-65J3.6, DNAJC28, RP11-85G20.1, RP11-428G5.7, KBTBD8, CHRNB3, RP11-627D16.2, RGN,
RP11-23F23.3, PRAMEF9, RTP5, RP11-574K11.31, ZNF416, CYTH2, IGHVII-44-3, NPM1P18, NPM1P31, PCDHB11, UBA52P6, EEF1A1P19, NOP56P3, ST13P18, LCK, MDGA2, STPG2, SUMO2P7, TRBV3-1, LRWD1, RPL23P10, NPM1P48, TRUB2, TMEM81, RP11-106D4.3,
RP1-305G21.1, PIWIL2, PPP1R27, RPS4XP20, IQCB2P, CBY2, RP11-9J18.1, RNF113A, OR2I1, LRRC43, RPL18AP15, RP3-405J10.5, CTSLP2, ZNF92P1Y, PCDH15, STAT5B, ZNF831, RPS26P8, SARAF, MTCO1P48, RP11-286H14.4, RLIMP1, CST12P, KRT18P13, MTCO1P1,
SNX11, BORCS6, SERPINB10, ACTRT3, VN2R3P, NPM1P12, TIGAR, SPATA6L, VAMP1, TNRC18P3, RP11-75L1.2, BBS12, XPO6, THEMIS3P, KIF21B, SLC35D2, NPM1P52, RPS3P6, UCMA, ATP6V0E1P1, RP11-81M19.1, GLIPR1L1, RBBP5, ANKRD42, HORMAD2,
TRBV14, ZSCAN26, ZNF971P, RP13-16H11.9, RP11-420K14.3, TSPY5P, NPM1P35, NPM1P34, RGPD4, RHCG, DUXAP11, GAPDHP41, OR51A10P, SLAIN2, MUC22, RNF214, RP11-80H18.3, REEP1, CEP85L, AC004692.5, SLC37A3, DPP10, RPS14P8, PPY2P, NPM1P46
